# LSG1

Organism: Homo sapiens
Source: miEAA, miRTarBase mature

microRNAs (47):
- hsa-miR-548c-3p
- hsa-miR-654-5p
- hsa-miR-513b-5p
- hsa-miR-6785-5p
- hsa-miR-30b-3p
- hsa-miR-155-3p
- hsa-miR-6788-5p
- hsa-miR-3613-3p
- hsa-miR-383-3p
- hsa-miR-1228-5p
- hsa-miR-6858-3p
- hsa-miR-3913-5p
- hsa-miR-6513-5p
- hsa-miR-7106-5p
- hsa-miR-6766-5p
- hsa-miR-541-3p
- hsa-miR-450a-1-3p
- hsa-miR-4755-3p
- hsa-miR-30c-2-3p
- hsa-miR-6883-5p
- hsa-let-7b-5p
- hsa-miR-4673
- hsa-miR-6791-3p
- hsa-miR-575
- hsa-miR-1273h-5p
- hsa-miR-3689c
- hsa-miR-1233-5p
- hsa-miR-4457
- hsa-miR-6779-5p
- hsa-miR-3689b-3p
- hsa-miR-6829-3p
- hsa-miR-4645-5p
- hsa-miR-149-3p
- hsa-miR-30c-1-3p
- hsa-miR-217-5p
- hsa-miR-6756-5p
- hsa-miR-4728-5p
- hsa-miR-16-5p
- hsa-miR-6799-5p
- hsa-miR-3689a-3p
- hsa-miR-125b-2-3p
- hsa-miR-6807-3p
- hsa-miR-6780a-5p
- hsa-miR-3122
- hsa-miR-4676-5p
- hsa-miR-6757-3p
- hsa-miR-887-5p
